Organism: Homo sapiens
Source: Harmonizome dataset HMDB Metabolites of Enzymes
Set type: metabolite
Association: protein-metabolite associations by manual literature curation
Measurement: association by literature curation

Genes (30):
LIPF, PNPLA2, MOGAT3, CPT1B, APOC2, MTTP, MGLL, P4HB, CES1, PNPLA3, PNLIPRP1, MOGAT2, LIPE, PNLIP, GPAT3, PNLIPRP2, PLB1, LPL, PNLIPRP3, DGAT1, LIPC, MOGAT1, LIPA, DGAT2, CPT2,
LIPG, CPT1A, PLIN4, PNPLA4, CEL

Set: TG(16:1(9Z)/20:1(11Z)/20:4(5Z,8Z,11Z,14Z))[iso6]
Link: http://www.hmdb.ca/metabolites/HMDB05443
